Organism: Mus musculus
Source: Mouse Genome Informatics, Mammalian Phenotype annotations of single-gene genotypes

Genes whose perturbation gives this phenotype (1):
- Nkx2-5 (NK2 homeobox 5): Nkx2-5<tm1.1Hkas>/Nkx2-5<+> PMID:25028484

Phenotype: Ebstein's malformation of tricuspid valve
a congenital downward displacement of the septal and posterior leaflets of the tricuspid valve into the inlet portion of the right ventricle
Identifier: MP:0010536
Synonyms: Ebstein disease; Ebstein's anomaly; Ebstein's anomaly of the right atrioventricular valve; Ebstein's anomaly of the right AV valve; Ebstein's anomaly of the tricuspid valve
Parent terms: is a abnormal tricuspid valve morphology
